Organism: Homo sapiens
Source: Enrichr library PFOCR Pathways 2023
Set type: genes read from a pathway figure of a published paper
Resource: https://pfocr.wikipathways.org/

Genes (17):
- AR (androgen receptor)
- BAD (BCL2 associated agonist of cell death)
- BTC (betacellulin)
- CBL (Cbl proto-oncogene)
- CRK (CRK proto-oncogene, adaptor protein)
- EGF (epidermal growth factor)
- EGFR (epidermal growth factor receptor)
- ERBB2 (erb-b2 receptor tyrosine kinase 2)
- ERBB3 (erb-b2 receptor tyrosine kinase 3)
- ERBB4 (erb-b2 receptor tyrosine kinase 4)
- HBEGF (heparin binding EGF like growth factor)
- JUN (Jun proto-oncogene, AP-1 transcription factor subunit)
- MTOR (mechanistic target of rapamycin kinase)
- NRG2 (neuregulin 2)
- NRG4 (neuregulin 4)
- SHE (Src homology 2 domain containing E)
- TGFA (transforming growth factor alpha)

Set: PMC5522110 F3
Study: PMC5522110
